# post-embryonic hindlimb morphogenesis

Organism: Mus musculus
Source: Gene Ontology annotations
Aspect: biological process
Evidence codes: IDA direct assay

The process, occurring after embryonic development, by which the anatomical structures of the hindlimb are generated and organized.

Genes annotated directly (2):
- Large1 (LARGE xylosyl- and glucuronyltransferase 1): acts upstream of or within, IDA PMID:24722207
- Mir23a (microRNA 23a): acts upstream of or within, IDA PMID:24101522

Identifier: GO:0035129
Parent terms: is a post-embryonic limb morphogenesis; is a hindlimb morphogenesis
